# TG(22:1(13Z)/22:2(13Z,16Z)/24:1(15Z))

Organism: Homo sapiens
Source: Harmonizome dataset HMDB Metabolites of Enzymes
Set type: metabolite
Association: protein-metabolite associations by manual literature curation
Measurement: association by literature curation

Genes (34):
- APOA1 (apolipoprotein A1)
- APOA4 (apolipoprotein A4)
- APOA5 (apolipoprotein A5)
- APOB (apolipoprotein B)
- APOC3 (apolipoprotein C3)
- APOE (apolipoprotein E)
- CD36 (CD36 molecule (CD36 blood group))
- CEL (carboxyl ester lipase)
- CES1 (carboxylesterase 1)
- CETP (cholesteryl ester transfer protein)
- CPT1A (carnitine palmitoyltransferase 1A)
- CPT1B (carnitine palmitoyltransferase 1B)
- CPT2 (carnitine palmitoyltransferase 2)
- DGAT1 (diacylglycerol O-acyltransferase 1)
- DGAT2 (diacylglycerol O-acyltransferase 2)
- LIPA (lipase A, lysosomal acid type)
- LIPC (lipase C, hepatic type)
- LIPE (lipase E, hormone sensitive type)
- LIPF (lipase F, gastric type)
- LIPG (lipase G, endothelial type)
- LPL (lipoprotein lipase)
- MGLL (monoglyceride lipase)
- MOGAT1 (monoacylglycerol O-acyltransferase 1)
- MOGAT2 (monoacylglycerol O-acyltransferase 2)
- MOGAT3 (monoacylglycerol O-acyltransferase 3)
- MTTP (microsomal triglyceride transfer protein)
- P4HB (prolyl 4-hydroxylase subunit beta)
- PLB1 (phospholipase B1)
- PNLIP (pancreatic lipase)
- PNLIPRP1 (pancreatic lipase related protein 1)
- PNLIPRP2 (pancreatic lipase related protein 2 (gene/pseudogene))
- PNPLA3 (patatin like domain 3, 1-acylglycerol-3-phosphate O-acyltransferase)
- PNPLA4 (patatin like domain 4, phospholipase and triacylglycerol lipase)
- SLC27A1 (solute carrier family 27 member 1)

Link: http://www.hmdb.ca/metabolites/HMDB51749
